NONHSAG020029
Homo sapiens, miEAA, NPInter mature

microRNAs (7):
hsa-miR-323a-3p, hsa-miR-142-3p, hsa-miR-141-3p, hsa-miR-543, hsa-miR-367-3p, hsa-miR-433-3p, hsa-miR-200a-5p
